INTELLECTUAL DEVELOPMENTAL DISORDER WITH IMPAIRED LANGUAGE AND DYSMORPHIC FACIES
Homo sapiens, Rat Genome Database disease ontology annotations

An autosomal dominant disorder characterized by global developmental delay apparent from infancy, impaired language development, and dysmorphic facial features, including hypertelorism, epicanthal folds, and abnormal palpebral fissures.

Identifier: DOID:9001091
Synonyms: DDX6-related condition; IDDILF
Parent terms: is a intellectual disability; is a syndrome; is a Facies
Evidence codes: IAGP association of genotype and phenotype

Genes annotated directly (1):
- DDX6 (DEAD-box helicase 6): IAGP from ClinVar; IAGP from OMIM; IAGP from ClinVar PMID:25741868; 1 more
